# Rbpjl (recombination signal binding protein for immunoglobulin kappa J region-like) (part 1 of 2)

Organism: Mus musculus
Source: UniBind robust binding sites
Method: ChIP-seq peaks with a well-placed motif match, within 1000 bases of a transcription start site; from most of the collection's experiments

Genes with a site, most supported first (2926):
Xkr4, ENSMUSG00000088000, Atp6v1h, Adhfe1, Gm15818, Sulf1, Gm38223, Tmem70, Gm28287, Gsta3, Smap1, Fam135a, Gm37580, Adgrb3, Ptpn18, Uggt1, Gm38033, Gm42417, Gm37506, Mgat4a, ENSMUSG00000102650, Lipt1, Eif5b, Txndc9, Rev1,
Gm5099, Tbc1d8, Il1r1, Slc9a4, Gm35801, ENSMUSG00000103106, Nck2, Gm18303, Slc40a1, Cavin2, Gm37535, Gm28323, Gm31812, Stat1, Gm28178, Mob4, Boll, Ndufb3, Hycc2, Gm973, Fzd5, Plekhm3, Marchf4, Igfbp2, Rufy4,
Gm29358, Gm37931, Pnkd, Vil1, Prkag3, Mir375, Abcb6, Tuba4a, Obsl1, Inha, Kcne4, Irs1, Gm15370, Gm29538, ENSMUSG00000101997, Mlph, Ramp1, Hes6, Gm37036, Rnpepl1, 5033417F24Rik, Capn10, Gpr35, Aqp12, Mterf4,
Gm28535, Bok, Ing5, Ppip5k2, Pam, ENSMUSG00000089206, Rnu4atac, ENSMUSG00000107722, Gm28466, ENSMUSG00000101179, Ralb, Dbi, 3110009E18Rik, Steap3, Nckap5, Gm23734, Dars1, ENSMUSG00000086706, Il20, Eif2d, Gm37954, Slc26a9, Slc45a3, Cdk18, Gm29629,
Tmcc2, Gm38140, Klhl12, Gm37935, ENSMUSG00000096712, ENSMUSG00000101955, Gm26642, Elf3, Nav1, Csrp1, Tmem9, ENSMUSG00000102277, Gm28501, ENSMUSG00000099808, Dennd1b, Gm37045, Crb1, Glrx2, Tpr, Odr4, 2810414N06Rik, Edem3, 1700025G04Rik, Colgalt2, Lamc1,
Shcbp1l, A830008E24Rik, Mr1, Gm37622, Acbd6, Soat1, Abl2, Angptl1, Sec16b, Gm37052, Gm37634, Mir199a-2, Dnm3os, Mettl13, Myoc, Myocos, Fmo1, Dpt, ENSMUSG00000088618, Gm37982, Mgst3, Rxrg, Gm7299, Dusp12, Gm26620,
Ufc1, Pfdn2, Nit1, Nectin4, Tstd1, ENSMUSG00000104351, Cfap45, Gm24817, Zbtb18, Psen2, Gm36961, Ephx1, Cnih4, Gm5533, ENSMUSG00000102234, ENSMUSG00000104394, Gm37896, Esrrg, Gm37422, Gm28172, Rps6kc1, Atf3, Pacc1, Gm37349, Syt14,
Irf6, A130010J15Rik, G0s2, Lamb3, 4930503O07Rik, Zbtb2, Rgs17, Ppil4, Ginm1, Zc3h12d, Stxbp5, Gm40604, Cited2, Abracl, Ect2l, Nhsl1, Gm48386, Raet1e, Raet1d, Slc18b1, Taar8b, Gm40614, Enpp1, Arg1, ENSMUSG00000112758,
Epb41l2, ENSMUSG00000112803, Arhgap18, Ncoa7, Gm47940, Frk, ENSMUSG00000111055, Fyn, Gm16364, Gtf3c6, ENSMUSG00000065870, Snord3a, Gm47473, Mical1, ENSMUSG00000090708, Afg1l, ENSMUSG00000111171, Mtres1, 1700027J07Rik, Grik2, Gm48123, Dcbld1, Cep85l, Gm47641, Asf1a,
Mcm9, Lims1, Pcbd1, Gm47594, Tysnd1, Hkdc1, Ddx21, Gm47257, Gm16143, Pbld1, 1110002J07Rik, Gm26576, Jmjd1c, Cabcoco1, Ank3, Mrln, Bicc1, Ube2d1, Bcr, Specc1l, Ggt5, Gm20441, Gstt2, ENSMUSG00000112612, Sumo3,
Tspear, Krtap10-33, Trappc10, Agpat3, Madcam1, Cdc34, Misp, Sbno2, Cbarp, Midn, Cirbp, Gamt, Reep6, Mex3d, Gng7, ENSMUSG00000085779, Tjp3, Mfsd12, Tektip1, Tle5, Tle6, Gm10778, Chst11, Mterf2, Abtb3,
ENSMUSG00000112613, Igf1, Gnptab, Gm47591, Gm24119, Mir7688, Ntrn4it1, Gm48126, Tmcc3, Gm48880, Cradd, Mrpl42, Gm48427, Gm33782, Gm34574, Kitl, E2f7, 4933440J02Rik, Gm30262, Tbc1d15, Cnot2, Lrrc10, Gm4065, Gm47480, 9230105E05Rik,
Hmga2, Wif1, Tbc1d30, Gm48435, Gns, Gm35696, D930020B18Rik, Gm47582, Slc16a7, Shmt2, Prim1, Naca, Apon, Slc39a5, Rnf41, Mir6917, Mmp19, Dnajc14, Cd63, Eif4enif1, Limk2, Tcn2, Pes1, Lif, Nipsnap1,
Ap1b1, Rhbdd3, Gm11963, Gck, Ogdh, Ccm2, Gm24000, Aftph, Lgalsl, Gm12037, Eml6, Sptbn1, Gm8098, Nsg2, Rnf145, Nipal4, Mgat1, ENSMUSG00000092894, Mgat4b, Rufy1, Zfp354b, Hnrnpab, Gm39822, Xtbd1, Skp1,
Tcf7, Fstl4, Sowaha, ENSMUSG00000054450, Irf1, Tnip1, Sap30l, ENSMUSG00000089280, Gm12249, Rnf187, ENSMUSG00000072902, Guk1, Mrpl55, 2610507I01Rik, Mprip, Pld6, Gm12714, Med9, Med9os, Drg2, Gm12273, Gm55648, Ncor1, Trpv2, ENSMUSG00000077457,
ENSMUSG00000085762, ENSMUSG00000086677, Gm12290, Gm12298, Mfsd6l, Tmem88, Cd68, ENSMUSG00000106179, Serpinf2, Mir22, Mir3971, Crk, ENSMUSG00000087059, Rph3al, Tlcd3a, Timm22, ENSMUSG00000087398, Myo18a, Slc13a2, Vtn, Ksr1, Gm44787, ENSMUSG00000084969, Crlf3, Rnf135,
Rad51d, Heatr6, ENSMUSG00000085235, Lhx1, Lhx1os, Chct1, Bcas3os2, Med13, Gm22534, Tom1l1, Nme1, Nme1-nme2, Spag9, Tob1, Epn3, Rsad1, Ppp1r9b, Pdk2, ENSMUSG00000085578, 4833417C18Rik, B4galnt2, Cdk5rap3, D030028A08Rik, Prr15l, Npepps,
Gm11592, Pcgf2, Cwc25, Lasp1, Grb7, Ormdl3, Thra, Rara, Igfbp4, Krtap1-3, Krtap4-2, Gm52961, Gm52962, Gm14180, Gm52963, Krtap4-8, Krtap4-9, Krtap4-26, Krtap4-27, Krtap4-16, Krtap9-21, Jup, Cnp, Dnajc7, Mir6928,
Mlx, Psme3, Vat1, Dusp3, Cfap97d1, Mpp3, Ppy, Tmem101, Ubtf, ENSMUSG00000086283, Ccdc43, Hexim1, Kansl1, Smarcd2, Prr29, Polg2, ENSMUSG00000080530, Arsg, Slc16a6, ENSMUSG00000087393, Sstr2, Mtnap1, Vcf1, 1700092K14Rik, Btbd17,
Hid1, Mrpl58, Mir3968, Slc16a5, ENSMUSG00000085651, Armc7, Mif4gd, Grb2, Llgl2, Myo15b, Erln, Itgb4, Galk1, Wbp2, Srp68, Exoc7, ENSMUSG00000098792, Gm11732, 6030468B19Rik, Syngr2, Gm20708, Gm11752, Mir1932, Slc25a10, ENSMUSG00000086929,
ENSMUSG00000053613, Notum, Cenpx, Lrrc45, Hmga1b, Dnmt3a, 5033421B08Rik, Gm47391, Ttc32, Cyria, ENSMUSG00000097627, Gm48605, ENSMUSG00000118655, Kidins220, ENSMUSG00000113774, Id2, Rsad2, Cmpk2, Rnaseh1, Adi1, Fam110c, Gm32443, Bcap29, Dus4l, Cog5,
Hdac9, Ube2frt, Lsmem1, ENSMUSG00000113420, Pnpla8, Cfl2, ENSMUSG00000113209, Ppp2r3c, Prorp, Sstr1, Pole2, Gm47545, Cdkl1, ENSMUSG00000020992, ENSMUSG00000113898, Lrrc9, Pcnx4, Dhrs7, Ppm1a, Mnat1, Gm48653, Gm8075, Plekhg3, Mir5135, AI463170,
Fntb, Churc1, Tmem229b, 9230116L04Rik, Gm17195, Gm5654, Gm47767, Dcaf5, Exd2, ENSMUSG00000112421, Erh, Slc39a9, 1700052I22Rik, Smoc1, Ttc9, Papln, Gm47748, Gm40474, ENSMUSG00000113776, Entpd5, Rnf113a2, ENSMUSG00000103301, Tgfb3, Gm48008, Ift43,
Irf2bpl, Snw1, Tshr, Ston2, Gm47139, Kcnk13, Gm10432, Ccdc88c, ENSMUSG00000113817, ENSMUSG00000095174, Unc79, ENSMUSG00000105998, Ppp4r4, Serpina10, Serpina11, Syne3, Degs2, ENSMUSG00000112971, Yy1, Gm34220, Rcor1, Klc1, Rd3l, Akt1, Pld4,
ENSMUSG00000113830, Vipr2, Gm48890, Gm48871, Lgals8, Edaradd, Gm30239, H2bc13, H1f5, Vmn1r207, Vmn1r-ps113, Vmn1r217, Abt1, H4c6, Gm11376, Gm47662, Gm47157, ENSMUSG00000114297, Gm47734, ENSMUSG00000114828, Rreb1, Ssr1, Dsp, ENSMUSG00000103789, ENSMUSG00000114866,
ENSMUSG00000114300, Ofcc1, Gcnt2, Smim13, Nedd9, Gm48570, Hivep1, Nol7, Gm47805, 5033430I15Rik, Atxn1, Gm47523, 4931429P17Rik, Id4, A330033J07Rik, ENSMUSG00000097375, Gm37238, Spin1, Cks2, Sema4d, Nfil3, Rnf44, Cdhr2, Grk6, Prr7,
Slc25a48, Smad5, ENSMUSG00000098328, ENSMUSG00000098614, ENSMUSG00000098732, Mir874, ENSMUSG00000077428, Ntrk2, ENSMUSG00000021557, Naa35, ENSMUSG00000114452, Dapk1, Gm5141, Fbp2, Fbp1, Gm47585, Gm47602, Mir3074-1, Mir24-1, Zfp367, Gm47513, Zfp457, Zfp729b, Zfp729a, ENSMUSG00000114923,
Zfp738, Ice1, ENSMUSG00000113796, Ndufs6, Mrpl36, Clptm1l, Cep72, ENSMUSG00000112964, ENSMUSG00000086743, Gm19095, Gm3926, Glrx, ENSMUSG00000081816, Mctp1, Arb2a, Adgrv1, ENSMUSG00000089940, Gm4814, Gm48420, ENSMUSG00000114014, Zbed3, Gm22661, F2rl1, Gm5086, Arhgef28,
Fcho2, Gm47158, Gtf2h2, Marveld2, Mast4, Ppwd1, Cenpk, Dimt1, Gm31452, AI197445, Mir1904, Rab3c, ENSMUSG00000109853, Mir449c, Cdc20b, A430090L17Rik, Mocs2, Itga2, Dnase1l3, Abhd6, Fhit, Atxn7, Kcnk16, Chchd1, ENSMUSG00000097577,
Vcl, Ap3m1, Adk, Kat6b, Gm23502, Comtd1, A430057M04Rik, Gm47907, Gm32307, Il17rb, Chdh, Gm47570, Tkt, Prkcd, Sfmbt1, Mustn1, Pbrm1, Gnl3, Nt5dc2, Gm49309, Ncoa4, Gm23946, ENSMUSG00000090459, Ldb3, Wapl,
ENSMUSG00000115007, Mat1a, Ddhd1, Mir5131, Gm37257, Cgrrf1, ENSMUSG00000061510, Gch1, Gm49302, Naa30, Tep1, Gm26782, Rnase4, Ang, Rnase6, ENSMUSG00000114985, Slc39a2, Gm49076, Zfp219, Gm49086, Tox4, Rab2b, Mettl3, Mrpl52, Il25,
Gm49130, Zfhx2, Carmil3, Ipo4, Rabggta, Dhrs1, Nop9, Cpap, Zmym2, Gjb2, Ift88, ENSMUSG00000101797, Spata13, Tnfrsf19, Fdft1, Gm5463, ENSMUSG00000097948, Fam167a, Hmbox1, Ints9, Fzd3, Fbxo16, Gm48433, Gm48449, Clu,
Gulo, Rhobtb2, Pdlim2, Sorbs3, Gm49417, Reep4, Nudt18, Dmtn, Lrch1, Kbtbd7, Pcdh9, Gm41230, Klf12, Gm49237, Scel, ENSMUSG00000115548, ENSMUSG00000092664, Sox21, Sox21os1, Abcc4, ENSMUSG00000115146, Ggact, 4930594M22Rik, Tmtc4, Selenop,
Ttc33, ENSMUSG00000087532, Lifr, Nipbl, Adamts12, Gm49240, Retreg1, Zfp622, ENSMUSG00000115829, Polr2k, Gm34093, Gm15941, Ncald, Rrm2b, ENSMUSG00000115249, Rims2, 4930548G14Rik, Utp23, Deptor, Sntb1, ENSMUSG00000115200, Has2, Has2os, Zhx1, Gm29394,
Ntaq1, ENSMUSG00000115576, Myc, ENSMUSG00000098308, ENSMUSG00000099295, ENSMUSG00000116289, Peg13, Gm10362, Gsdmd, Naprt, Scrib, Nrbp2, Plec, ENSMUSG00000088128, Cpsf1, Tonsl, Slc33a2, Arhgap39, Commd5, ENSMUSG00000116298, ENSMUSG00000116413, Gm22107, Txn2, Mfng, ENSMUSG00000097085,
Lgals1, Gm10865, Gcat, Galr3, Kdelr3, ENSMUSG00000116125, Pdgfb, Adsl, Ep300, ENSMUSG00000080527, ENSMUSG00000103520, Tef, Gm17597, Ccdc134, Gm49502, Nfam1, Cyb5r3, ENSMUSG00000116338, Arfgap3, Pacsin2, Upk3a, Gm49523, Gm19277, Lncppara, Gm49472,
Zbed4, Hdac10, Rabl2, Gm36480, Prickle1, Ano6, Gm49173, Gm17546, ENSMUSG00000092978, Scaf11, Gm34152, Arf3, Ddn, Tuba1b, Tuba1c, Gpd1, Gm16537, Cers5, ENSMUSG00000090500, Atf1, Gm27209, 1110013H19Rik, Cela1, ENSMUSG00000090062, ENSMUSG00000115912,
Fignl2, AU021063, Gm49499, Krt80, Gm35853, Mir1941, Tns2, Zfp740, Pcbp2, Npff, Hoxc5, Cbx5, Gm49482, Zfp385a, Zfp597, Naa60, Gm20695, Tfap4, Glis2, Gm15835, Cdip1, Mgrn1, Abat, Carhsp1, ENSMUSG00000087384,
Gspt1, Mir1945, Ntan1, ENSMUSG00000099314, Snai2, Clxn, Pkp2, Fgd4, Gm49595, P2rx6, Lrrc74b, Smpd4, A930003A15Rik, ENSMUSG00000099233, Gm49598, Parl, Gm16618, Eif4g1, Ephb3, Vps8, Gm49607, 4632428C04Rik, ENSMUSG00000101888, Atp13a3, Apod,
Gm46560, Gm536, Dlg1, Ncbp2, Ncbp2as2, Tfrc, Slc12a8, Itgb5, Umps, Gm15829, Kalrn, E130310I04Rik, Dtx3l, Pla1a, Tmem39a, Igsf11, Gtpbp8, ENSMUSG00000064932, Cblb, Alcam, Zbtb11, ENSMUSG00000102101, Tmem45a, Gm15839, Cmss1,
Gm25986, Stx19, ENSMUSG00000093149, Mir99ahg, Chodl, Jam2, Gm49226, ENSMUSG00000098604, Gm32624, Tiam1, Gm49727, Olig1, Itsn1, Smim11, Rcan1, ENSMUSG00000051297, 1810053B23Rik, Cbr3, Ripk4, Prdm15, B230307C23Rik, Synj2, Tulp4, Tmem181a, Rsph3a,
Gm1604a, 6530411M01Rik, Prkn, Pacrg, Wdr27, 1600012H06Rik, ENSMUSG00000116851, Riok2, Gm53028, Zfp54, Zfp51, Gm49691, Zfp53, Gm50433, Zfp52, 9330136K24Rik, Zfp943, Zfp942, Gm7072, Zfp945, Zfp40, Zfp13, Bicdl2, Cldn6, ENSMUSG00000095396,
Rnps1, D330041H03Rik, Rab26, ENSMUSG00000117423, Pkd1, Tbl3, Ndufb10, Rpl3l, Igfals, Percc1, Rhot2, Wfikkn1, D630044L22Rik, Rab11fip3, Pgap6, Mrpl28, Arhgdig, Gm16580, Cpne5, Ppil1, Gm50068, BC004004, ENSMUSG00000117592, Gm36199, ENSMUSG00000117575,
Gm50245, Gm50242, Tff2, Slc37a1, ENSMUSG00000118295, ENSMUSG00000013562, Sik1, Gm50036, Cyp4f40, Cyp4f14, Zfp952, Zfp563, Dhx16, ENSMUSG00000092368, ENSMUSG00000092460, Cd2ap, ENSMUSG00000117011, Rcan2, Enpp5, Slc29a1, Gm41584, ENSMUSG00000117287, Mrps18a, Slc22a7, Gm15556,
Sult1c2, Dpp9, Znrf4, Tincr, Nrtn, Dus3l, Crb3, Gpr108, Vav1, Fbxl17, Twsg1, Gm20703, Myl12b, Lpin2, Spdyaos, Ypel5, Dpy30, Rasgrp3, Fam98a, Cebpz, Ndufaf7, Cdc42ep3, Cyp1b1, Gm50087, ENSMUSG00000117611,
ENSMUSG00000117446, Gm19696, Rhoq, Socs5, Epcam, Gm50040, Msh6, Crem, Map3k8, 4833419F23Rik, Gm50096, Jcad, Svil, Rab18, Colec12, Rock1, Cables1, ENSMUSG00000097440, Gprasp3, Impact, Aqp4, A830021F12Rik, Dsc2, Dsg2, Nol4,
Dtna, Zfp397, Gypc, Epb41l4aos, Gm23639, Epb41l4a, Pkd2l2, Gfra3, Lrrtm2, Sil1, Gm50149, ENSMUSG00000088059, Mir1949, ENSMUSG00000100320, Gm41693, ENSMUSG00000118358, Hbegf, Slc35a4, Apbb3, Gm29994, Diaph1, Rell2, ENSMUSG00000118193, Fgf1, Gm15333,
Gm50397, ENSMUSG00000118058, Ppp2r2b, ENSMUSG00000118002, ENSMUSG00000093158, Gm49975, Sema6a, Tnfaip8, Hsd17b4, Gm50366, ENSMUSG00000104521, Gramd2b, Isoc1, Synpo, Arhgef37, Nedd4l, ENSMUSG00000118017, Gm50119, Gm9926, Cep192, 4930549G23Rik, Tcf4, Ccdc68, Elac1, Mapk4,
Gm9925, Cxxc1, Mbd1, Myo5b, Dym, 2900057B20Rik, ENSMUSG00000090451, Hsbp1l1, Ctdp1, 4930592I03Rik, ENSMUSG00000100430, Gm37216, Mrpl21, Ighmbp2, Gal, Lrp5, ENSMUSG00000117739, Aldh3b1, Ndufv1, Grk2, 2010003K11Rik, Sart1, ENSMUSG00000117959, Tsga10ip, 4930481A15Rik,
Drap1, AI837181, Snx32, Kat5, Sipa1, Ltbp3, Malat1, Gm37376, ENSMUSG00000098865, Syvn1, Znhit2, Tm7sf2, Vps51, Gm50198, Ccdc88b, Ppp1r14b, Vegfb, Fermt3, Mark2, Plaat3, Lgals12, Taf6l, B3gat3, ENSMUSG00000064032, Tmem216,
Prpf19, Ms4a10, Mrpl16, Patl1, Gna14, Rorb, Pip5k1bos, Gm815, Vldlr, Plpp6, Spata6l, Sgms1, Sgms1os1, Atad1, Ankrd22, Slc16a12, Pcgf5, Gm47735, Ppp1r3c, Cpeb3, Marchf5, Hhex, Exoc6, Fra10ac1, Slc35g1,
Entpd1, ENSMUSG00000097740, Lcor, Gm6937, Dnmbp, Cpn1, Gm50337, Slf2, Sema4g, Sfxn3, Pdzd7, ENSMUSG00000117848, Kazald1, Poll, Dpcd, Kcnip2, Slc68a1, Gm24610, Wbp1l, As3mt, Neurl1a, Gm50339, Xpnpep1, 1700054A03Rik, ENSMUSG00000097636,
Pdcd4, Shoc2, Bbip1, Gpam, ENSMUSG00000118099, Plekhs1, Dclre1a, Nhlrc2, Ablim1, Trub1, Gfra1, 1810035K13Rik, Pnliprp1, Pnliprp2, Prlhr, Frmd4a, Nudt5, Cdc123, A230108P19Rik, ENSMUSG00000087485, Gm38386, Il15ra, ENSMUSG00000099246, Mrc1, Skida1,
Dnajc1, Etl4, Arhgap21, Gm13357, Abi1, Hnmt, Il1f10, Psd4, Anapc2, Ssna1, Lrrc26, Lcn12, Ajm1, Rabl6, Qsox2, Snapc4, Gm13563, Cacfd1, Adamtsl2, Rxra, Cel, ENSMUSG00000078061, Med27, Prrt1b, ENSMUSG00000088348,
Gle1, Tbc1d13, 1700001O22Rik, Gpr107, D330023K18Rik, Abl1, Gm13412, Gm23369, Angptl2, Zbtb34, Gsn, Ggta1, Gm43761, Dab2ip, Ttll11, ENSMUSG00000085201, Nr6a1, Olfml2a, Ppp6c, Mir5129, Stam2, Upp2, Dpp4, ENSMUSG00000085029, Cobll1,
ENSMUSG00000086881, Scn7a, ENSMUSG00000109667, Fastkd1, Phospho2, Cfap210, Gad1, Dcaf17, Mettl8, ENSMUSG00000084794, ENSMUSG00000082152, ENSMUSG00000089015, Nfe2l2, E030042O20Rik, Ift70a1, Nckap1, Zdhhc5, Ypel4, Rtn4rl2, Fads2b, Agbl2, Mtch2, Rapsn, Madd, Ckap5,
F2, Creb3l1, Mir1955, Large2, Slc35c1, 4631405J19Rik, Gm13818, ENSMUSG00000085417, ENSMUSG00000085110, Fjx1, Elf5, Cat, A930018P22Rik, Hipk3, Pin1rt1, Them7, Rcn1, Kif18a, Cdin1, Gm13977, Gm13986, Bmf, Rpusd2, Rmdn3, Ino80,
Itpka, Gm25857, Rpap1, Tyro3, Haus2, Lrrc57, Epb42, Mapda, Lcmt2, Ell3, Mfap1b, Wdr76, Mfap1a, Gm14021, Spg11, Gm14050, Duoxa2, Duox2, Fahd2a, Gm52974, Mertk, ENSMUSG00000085485, Vps16, Pced1a, Ap5s1,
Cds2, Shld1, Mcm8, Trmt6, Jag1, Kif16bos, Gm5535, Crnkl1, Cfap61, Kiz, Napb, Cst3, Gins1, Fkbp1a, ENSMUSG00000087433, Psmf1, Fam110a, Slc52a3, Trib3, Defb28, Mylk2, Pdrg1, Pofut1, Plagl2, ENSMUSG00000079001
